Organism: Caenorhabditis elegans
Source: WormBase anatomy annotations

Genes expressed here (7):
- cdc-5L (Cell division cycle 5-like protein): WBPaper00040986
- egl-18 (Putative transcription factor egl-18): WBPaper00004833
- elt-6 (Transcription factor elt-6): WBPaper00004833
- F21D5.9 (C2H2-type domain-containing protein): WBPaper00040986
- hcp-3 (Histone H3-like centromeric protein hcp-3): uncertain, WBPaper00005281
- myrf-2 (Myelin regulatory factor homolog 2, N-terminal): WBPaper00040986
- ten-1 (EGF-like domain-containing protein;Teneurin-1;Tox-GHH domain-containing protein): WBPaper00025239

Structure: ABplppaaaa
embryonic cell
Identifier: WBbt:0006650
Parent terms: is a embryonic cell
